Organism: Schizosaccharomyces pombe
Source: PomBase single-locus phenotype annotations

Genes whose perturbation gives this phenotype (2):
- lkh1 (dual-specificity): lkh1-K391R (amino_acid_mutation, Not assayed or wild type, microscopy) PMID:20200159; lkh1-deltaLA (partial_amino_acid_deletion, Not assayed or wild type, microscopy) PMID:20200159
- pom1 (DYRK family cell polarity protein kinase Pom1): pom1delta (deletion, microscopy) PMID:9852154

Further genes annotated to more specific terms (148):
- rap1 (telomere-binding protein Rap1)
- pkd2 (plasma membrane TRP-like calcium ion channel Pkd2)
- amk2 (serine/threonine protein kinase AMPK (beta) regulatory subunit Amk2)
- cut11 (spindle pole body docking protein Cut11)
- cyr1 (adenylate cyclase)
- ppr10 (protein Ppr10)
- rpt2 (proteasome regulatory particle base subunit RPT2)
- lsk1 (P-TEFb-associated cyclin-dependent protein kinase Lsk1)
- ump1 (proteasome maturation factor Ump1)
- dsc1 (ubiquitin-protein ligase E3)
- rpn11 (proteasome regulatory particle lid subunit RPN11)
- cpc2 (40S ribosomal protein RACK1)
- ptc4 (mitochondrial serine/threonine protein phosphatase PP2C catalytic subunit Ptc4)
- ago1 (argonaute)
- sre1 (transcription factor Sre1)
- mei2 (RNA-binding protein Mei2)
- imp1 (importin alpha family nuclear import signal receptor adaptor Imp1)
- hub1 (ubiquitin-like protein modifier Hub1)
- mcm6 (MCM DNA helicase complex subunit Mcm6)
- hsk1 (Dbf4(Dfp1)-dependent protein kinase Hsk1)
- tor2 (TORC1 serine/threonine protein kinase Tor2)
- pcr1 (DNA-binding transcription factor Pcr1)
- cbf12 (DNA-binding transcription factor, CBF1/Su(H)/LAG-1 family Cbf12)
- nup132 (nucleoporin, WD repeat Nup132)
- klp6 (kinesin-8 family plus-end directed microtubule motor Klp6)
- bqt4 (integral nuclear inner membrane protein Bqt4)
- man1 (LEM domain-containing protein Man1)
- sla1 (La-motif domain-containing protein)
- rpt3 (proteasome regulatory subunit Rpt3)
- mug174 (coilin Mug174)
- mts4 (proteasome regulatory particle base subunit RPN1)
- bir1 (survivin Bir1)
- pim1 (RCC1 family Ran GEF)
- sal3 (karyopherin/importin beta family nuclear import signal receptor Sal3)
- ubp2 (ubiquitin hydrolase Ubp2)
- hus5 (small ubiquitin-like modifier-conjugating enzyme Hus5)
- saf5 (protein saf5)
- cds1 (replication checkpoint kinase cds1)
- bgs1 (primary septum and spore wall linear 1,3-beta-glucan synthase catalytic subunit Bgs1)
- cnp1 (centromere-specific histone H3 CENP-A)
- apm1 (AP-1 complex subunit mu)
- ubp15 (ubiquitin hydrolase Ubp15)
- nup60 (nucleoporin Nup60)
- dsh1 (protein dsh1)
- wis1 (mitogen-activated protein kinase kinase Wis1)
- mad1 (mitotic spindle checkpoint protein Mad1)
- sin1 (MAP kinase-interacting protein Sin1)
- trx1 (thioredoxin Trx1)
- mtl1 (exosome RNA helicase subunit Mtl1)
- mmi1 (YTH family RNA-binding protein Mmi1)
- rad3 (ATR checkpoint kinase Rad3)
- SPOM_SPAC18G6.13 (uncharacterized protein)
- rad17 (RFC-like checkpoint protein Rad17)
- dcr1 (dicer)
- plo1 (Polo kinase Plo1)
- pat1 (serine/threonine protein kinase Ran1/Pat1)
- lsd2 (histone demethylase SWIRM2)
- acr1 (RNA polymerase I upstream activation factor complex subunit Acr1)
- smn1 (SMN complex subunit Smn1/Gem1)
- alm1 (nucleoporin Alm1)
- red1 (protein Red1)
- rad24 (14-3-3 protein Rad24)
- moe1 (translation initiation factor eIF3d)
- fml1 (ATP-dependent 3' to 5' DNA helicase)
- sds23 (protein sds23)
- dsk1 (SR protein-specific kinase Dsk1)
- rrp2 (DNA translocase/ SUMO-targeted ubiquitin ligase E3)
- dsc4 (DSC E3 ubiquitin ligase complex subunit Dsc4)
- pka1 (cAMP-dependent protein kinase catalytic subunit Pka1)
- sds22 (serine/threonine protein phosphatase PP1 regulatory subunit Sds22)
- nht1 (Ino80 complex HMG box subunit Nht1)
- lem2 (LEM domain nuclear inner membrane protein Heh1/Lem2)
- sty1 (mitogen-activated protein kinase Sty1)
- cdc10 (DNA-binding transcription factor, MBF transcription factor complex subunit Cdc10)
- mcm7 (DNA replication licensing factor Mcm7)
- pap1 (DNA-binding transcription factor, oxidative stress-responsive Pap1/Caf3)
- alp14 (microtubule polymerase alp14)
- nro1 (protein Nro1)
- vps45 (vacuolar sorting protein Vps45)
- mrc1 (claspin)
- yip11 (SMN complex subunit Yip11/Gem2)
- ccr1 (NADPH--hemoprotein reductase)
- cut15 (karyopherin alpha Cut15)
- pac1 (double-strand-specific ribonuclease Pac1)
- spd1 (ribonucleotide reductase (RNR) inhibitor)
- pcf1 (histone H3-H4 chaperone, CAF assembly factor (CAF-1) complex subunit A Pcf1)
- pfh1 (DNA repair and recombination protein)
- pnk1 (DNA kinase/phosphatase Pnk1)
- rrp6 (exosome 3'-5' exoribonuclease subunit Rrp6)
- klp5 (kinesin-8 family plus-end directed microtubule motor Klp5)
- clp1 (Cdc14 family protein phosphatase Clp1)
- alp7 (kinetochore-associated protein Alp7)
- slm9 (histone H3.3-H4 chaperone, HIR complex WD repeat subunit Hip2)
- top2 (DNA topoisomerase II)
- swi1 (replication fork protection complex subunit Swi1)
- ssp1 (calcium/calmodulin-dependent (CaMKK) protein kinase Ssp1)
- crm1 (karyopherin/importin beta family nuclear export signal receptor Crm1)
- ccq1 (shelterin complex HEAT repeat subunit Ccq1)
- mcm5 (MCM DNA helicase complex subunit Mcm5)
- hba1 (Ran GTPase-binding protein Hba1)
- glo1 (glyoxalase I glo1)
- rgf1 (RhoGEF family guanine nucleotide exchange factor Rgf1)
- cmk1 (calcium/calmodulin-dependent protein kinase Cmk1)
- mid1 (anillin-related medial ring protein Mid1)
- cdc2 (cyclin-dependent protein kinase Cdk1/Cdc2)
- tpx1 (thioredoxin peroxidase Tpx1)
- iss10 (protein Iss10)
- mus81 (Holliday junction resolvase subunit Mus81)
- swi3 (replication fork protection complex subunit Swi3)
- fep1 (Fe-sensing transcription factor Fep1)
- srk1 (MAPK-activated protein kinase Srk1)
- nup124 (nucleoporin Nup124)
- epe1 (Jmjc domain-containing protein Epe1)
- int6 (translation initiation factor)
- moc3 (DNA-binding transcription factor Moc3)
- clr4 (histone lysine H3-K9 methyltransferase (Suv39) Clr4)
- rad1 (checkpoint clamp complex protein Rad1)
- cdc17 (ATP-dependent DNA replication ligase Cdc17)
- cdc13 (G2/M B-type cyclin Cdc13)
- mip1 (WD repeat-containing protein)
- sbp1 (Ran GTPase-binding protein Sbp1)
- klp9 (kinesin-6 family microtubule motor protein Klp9)
- rad21 (mitotic cohesin complex non-SMC subunit Rad21)
- rps23 (40S ribosomal protein uS12)
- ark1 (aurora kinase)
- ubp12 (CSN-associated deubiquitinating enzyme Ubp12)
- cdt2 (WD repeat protein Cdt2)
- pmt3 (small ubiquitin-like modifier pmt3)
- ofd1 (2-oxoglutarate and Fe(2+) dioxygenase domain-containing protein 1)
- mcm4 (MCM DNA helicase complex subunit Mcm4)
- mcm2 (MCM DNA helicase complex subunit Mcm2)
- cut3 (condensin complex SMC subunit Smc4)
- brc1 (BRCT domain protein Brc1)
- rst2 (DNA-binding transcription factor, glucose starvation sensing, Rst2)
- ssl3 (cohesin loading factor Ssl3)
- cdc16 (two-component GAP Cdc16)
- rqh1 (RecQ type DNA helicase Rqh1)
- rae1 (nucleoporin Rae1)
- pol1 (DNA-directed DNA polymerase alpha catalytic subunit POL1)
- wat1 (TOR complex subunit Wat1)
- cbf11 (DNA-binding transcription factor, CBF1/Su(H)/LAG-1 family Cbf11)
- sme2 (ncRNA)
- trr1 (thioredoxin reductase Trr1)
- cut8 (nuclear proteasome tethering factor Cut8)
- dsc3 (protein dsc3)
- atf1 (Atf-CREB family transcription factor Atf1)
- hsp104 (heat shock protein Hsp104)
- dsc2 (Dsc E3 ligase complex subunit Dsc2)

Phenotype: abnormal protein localization to nucleus during vegetative growth
A cell phenotype observed in the vegetative growth phase of the life cycle in which the localization of a protein to the nucleus is abnormal.
Identifier: FYPO:0001129
Synonyms: abnormal protein localisation to nucleus during vegetative growth
Parent terms: is a abnormal protein localization during vegetative growth; is a abnormal protein localization to nucleus
Child terms with annotated genes: increased protein localization to nucleus during vegetative growth (39); abolished protein localization to nucleus during vegetative growth (83); decreased protein localization to nucleus during vegetative growth (57); abnormal protein localization to nuclear periphery (20); abnormal protein localization to nuclear exosome focus (7); decreased protein localization to nucleus during cellular response to salt stress (2); abnormal protein localization to nuclear envelope during vegetative growth (3); premature protein localization to nucleus during vegetative growth (1); decreased protein localization to nucleus during cellular response to tschimganine (1); aggregated nuclear exosome foci (1); increased duration of protein localization to mitotic nuclear bridge (1)
